GO term: negative regulation of oocyte development
Species: Rattus norvegicus
Database: Gene Ontology annotations
Description: Any process that decreases the rate or extent of the process whose specific outcome is the progression of an oocyte over time, from initial commitment of the cell to its specific fate, to the fully functional differentiated cell.
Identifier: GO:0060283
Parent terms: is a negative regulation of cell development; is a regulation of oocyte development; is a negative regulation of reproductive process
Regulates: negatively regulates oocyte development
Aspect: biological process
Evidence codes: ISO sequence orthology

Genes annotated directly (2):
- Igf1 (insulin-like growth factor 1): involved in, ISO
- Wee2 (WEE2 oocyte meiosis inhibiting kinase): involved in, ISO
